chromosomal DNA methylation maintenance following DNA replication
Sus scrofa, Gene Ontology annotations

The process that maintains methylated cytosine in newly synthesized DNA following DNA replication. After the establishment of novel DNA methylation marks, the newly created patterns must be faithfully transmitted by maintenance DNA methyltransferases during cell division.

Identifier: GO:0141119
Synonyms: DNA methylation maintenance following cell division; DNA methylation maintenance following DNA replication; genome methylation maintenance following DNA replication
Parent terms: is a chromatin organization
Aspect: biological process
Evidence codes: IEA electronic annotation

Genes annotated directly (3):
- DNMT1 (DNA methyltransferase 1): involved in, IEA
- HLTF (helicase like transcription factor): involved in, IEA
- UHRF1 (ubiquitin like with PHD and ring finger domains 1): involved in, IEA
